Organism: Canis lupus familiaris
Source: Gene Ontology annotations
Aspect: biological process
Evidence codes: IEA electronic annotation

Genes annotated directly (2):
- MPO (myeloperoxidase): involved in, IEA
- PCYOX1L (prenylcysteine oxidase 1 like): involved in, IEA

Further genes annotated to more specific terms (3):
DAO TREM1 F2

GO term: neutrophil-mediated killing of bacterium
The directed killing of a bacterium by a neutrophil.
Identifier: GO:0070944
Synonyms: neutrophil mediated killing of bacterium
Parent terms: is a neutrophil-mediated killing of symbiont cell; part of defense response to bacterium
Child terms with annotated genes: neutrophil-mediated killing of gram-negative bacterium (3)
